UTP20 (Saccharomyces cerevisiae): relations recorded in curated interaction databases

UTP20 interacts with BMS1 (IntAct/BioGRID) [PMID 16429126, 21724601]; CCT8 (IntAct) [PMID 19536198]; DIS3 (IntAct) [PMID 16429126]; DNM1 (IntAct) [PMID 16554755]; EHD3 (IntAct) [PMID 16429126]; EMG1 (IntAct) [PMID 16429126]; ESF1 (IntAct) [PMID 16429126]; FAF1 (IntAct/BioGRID) [PMID 16762320]; FCF1 (IntAct) [PMID 29054886]; GAR1 (IntAct/BioGRID) [PMID 11805826, 16429126]; GBP2 (IntAct) [PMID 16429126]; GPT2 (IntAct) [PMID 16429126]; HAS1 (IntAct) [PMID 16429126]; IMD2 (IntAct) [PMID 16429126]; IMP3 (IntAct) [PMID 16429126]; IMP4 (IntAct/BioGRID) [PMID 16429126, 21724601]; KRI1 (IntAct) [PMID 16429126]; KRR1 (IntAct/BioGRID) [PMID 11805826, 12150911, 16429126, 29054886]; LRP1 (IntAct) [PMID 16429126]; LSG1 (IntAct) [PMID 16429126]; LSM1 (IntAct/BioGRID) [PMID 16554755]; LTV1 (IntAct) [PMID 16429126]; MDN1 (IntAct) [PMID 16429126]; MRM1 (IntAct) [PMID 16429126]; MRP1 (IntAct) [PMID 16429126].
UTP20 interacts with MRPL1 (IntAct) [PMID 16429126]; MRPL10 (IntAct/BioGRID) [PMID 11805826, 16429126]; MRPL13 (IntAct) [PMID 16429126]; MRPL15 (IntAct) [PMID 16429126]; MRPL16 (IntAct/BioGRID) [PMID 11805826, 16429126]; MRPL17 (IntAct) [PMID 16429126]; MRPL20 (IntAct) [PMID 16429126]; MRPL22 (IntAct) [PMID 16429126]; MRPL23 (IntAct) [PMID 16429126]; MRPL24 (IntAct) [PMID 16429126]; MRPL27 (IntAct) [PMID 16429126]; MRPL28 (IntAct) [PMID 16429126]; MRPL3 (IntAct) [PMID 16429126]; MRPL35 (IntAct) [PMID 16429126]; MRPL36 (IntAct) [PMID 16429126]; MRPL39 (IntAct) [PMID 16429126]; MRPL4 (IntAct) [PMID 16429126]; MRPL44 (IntAct) [PMID 16429126]; MRPL50 (IntAct) [PMID 16554755]; MRPL51 (IntAct) [PMID 16429126]; MRPL9 (IntAct/BioGRID) [PMID 11805826, 16429126]; MRPS28 (IntAct) [PMID 16429126]; MRPS5 (IntAct/BioGRID) [PMID 11805826, 16429126]; MRT4 (IntAct) [PMID 16429126]; MSH2 (BioGRID) [PMID 21724601].
UTP20 interacts with MSH4 (BioGRID) [PMID 21724601]; NAB2 (BioGRID) [PMID 19840948]; NIP7 (IntAct) [PMID 16429126]; NMD3 (IntAct) [PMID 16429126]; NOB1 (IntAct) [PMID 16429126]; NOC4 (IntAct/BioGRID) [PMID 12150911, 16429126, 22431976, 28244370, 29361028]; NOP14 (IntAct/BioGRID) [PMID 12150911, 16429126, 21724601, 29054886]; NOP2 (IntAct) [PMID 16429126]; NOP56 (IntAct) [PMID 16429126]; NOP58 (IntAct/BioGRID) [PMID 12150911, 16429126, 21558325]; NOP9 (IntAct) [PMID 29054886]; NSA2 (IntAct) [PMID 16429126]; PAB1 (BioGRID) [PMID 22836166]; PNO1 (IntAct) [PMID 16429126]; PPT1 (IntAct) [PMID 16554755]; PSD2 (IntAct) [PMID 16429126]; PUS7 (IntAct) [PMID 16429126]; PWP2 (IntAct/BioGRID) [PMID 11805826, 12150911, 16429126, 21724601]; RCL1 (IntAct/BioGRID) [PMID 12150911, 16429126]; RGP1 (IntAct) [PMID 16429126]; RIC1 (IntAct) [PMID 16429126]; RPF1 (IntAct) [PMID 16429126]; RPF2 (IntAct) [PMID 16429126]; RPL13A (IntAct) [PMID 16429126]; RPL18A (IntAct) [PMID 16429126].
UTP20 interacts with RPL23A (IntAct) [PMID 16429126]; RPL27A (IntAct) [PMID 16429126]; RPL28 (IntAct) [PMID 16429126]; RPL3 (IntAct) [PMID 16429126]; RPL30 (IntAct) [PMID 16429126]; RPL35A (IntAct) [PMID 16429126]; RPL36A (IntAct) [PMID 16429126]; RPL38 (IntAct) [PMID 16429126]; RPL5 (IntAct) [PMID 16429126]; RPL7A (IntAct) [PMID 16429126]; RPS13 (IntAct) [PMID 16429126]; RPS17A (IntAct) [PMID 16429126]; RPS17B (IntAct) [PMID 16429126]; RPS20 (IntAct) [PMID 16429126]; RPS3 (IntAct) [PMID 16429126]; RPS5 (IntAct) [PMID 16429126]; RRP1 (IntAct) [PMID 16429126]; RRP12 (IntAct/BioGRID) [PMID 16429126, 21482668]; RRP9 (IntAct/BioGRID) [PMID 11805837, 12150911, 16429126, 21724601]; SHQ1 (IntAct) [PMID 16429126]; SSA1 (IntAct) [PMID 19536198]; SSA2 (IntAct) [PMID 19536198]; TIF1 (IntAct) [PMID 16429126]; TSR1 (IntAct) [PMID 16429126]; UTP11 (IntAct) [PMID 29054886].
UTP20 interacts with UTP15 (IntAct) [PMID 16429126]; UTP18 (IntAct) [PMID 16429126]; UTP4 (IntAct/BioGRID) [PMID 16429126, 21724601, 22431976]; UTP6 (IntAct/BioGRID) [PMID 12150911, 16429126].